Gene set: ELF5
Species: Homo sapiens
Database: Harmonizome dataset JASPAR Predicted Transcription Factor Targets
Description: E74-like factor 5 (ets domain transcription factor). The protein encoded by this gene is a member of an epithelium-specific subclass of the Ets transcritpion factor family. In addition to its role in regulating the later stages of terminal differentiation of keratinocytes, it appears to regulate a number of epithelium-specific genes found in tissues containing glandular epithelium such as salivary gland and prostate. It has very low affinity to DNA due to its negative regulatory domain at the amino terminus. Several alternatively spliced transcript variants encoding different isoforms have been described for this gene. [provided by RefSeq, Jul 2011] (NCBI Entrez Gene Database, 2001)
Link: http://www.ncbi.nlm.nih.gov/gene/2001
Set type: transcription factor
Association: target gene-transcription factor associations predicted using known transcription factor binding site motifs
Measurement: association by computational motif search

Genes (444):
A1CF ABCA3 ABHD17B ACADL ACSM2A ADCYAP1 ADGRE1 AEBP2 AGER AKAP4 ALDOA ALX1 AMN ANK3 AQP9 ARF6 ARHGEF3 ARL1 ARL14EP ASAH2 ASCC3 ATM ATP4B ATP6V0A2 B4GALT5
BANF1 BATF3 BBC3 BBLN BBX BEND4 BEND5 BEX4 BLVRB BMP5 BORA BSN BTG3 C11orf42 C19orf67 C1GALT1 C1GALT1C1 C1orf105 C1orf53 CAPS2 CBS CCDC127 CCDC137 CCDC198 CCIN
CCL25 CCL28 CCP110 CCR6 CCS CD19 CD300LD CD300LF CD33 CD80 CDHR3 CER1 CFAP119 CHD8 CHST11 CHST5 CKS2 CNTN5 CNTNAP5 COBLL1 COL10A1 COL15A1 CPA1 CRHR1 CRIPT
CSTA CTTNBP2NL CYTL1 DACT2 DARS1 DCAF7 DCUN1D4 DDX17 DEFB126 DENND4C DEPDC1 DERL1 DESI2 DHRS3 DHX16 DNAJC22 DOCK5 DPYS DSG1 DUT DYNC1LI2 DYNLRB2 DYNLT3 EBF1 EBF3
ECM1 EFCAB6 EIF3C ELN EMC7 ENPP1 EOGT EPB41L2 EPB41L3 EPS15L1 EVPL F9 FABP5 FANCM FANK1 FAT3 FBXO4 FGF23 FGFBP3 FGL2 FHIP1B FN1 FOXJ1 FSTL5 GABPB2
GALC GALNT1 GAPT GARIN5B GAST GBF1 GCNT4 GCSAM GDF7 GDPD2 GJC1 GNAQ GNGT2 GP6 GPC3 GPR146 GPR26 GPS1 GRIN3B GRK4 GRM3 GTF2H3 GUCY1A1 HABP4 HECTD2
HELB HERC1 HLA-A HOXA1 HPSE2 HRH3 HS1BP3 HS3ST3B1 HSD3B1 IFRD1 IFT70B IGBP1 IL1R1 IL1RAPL1 IL9R INSIG2 INSM1 INTS6 IREB2 IRF1 IVNS1ABP JMJD7 JOSD1 KASH5 KBTBD2
KCNA1 KCNK10 KCNK2 KCTD6 KRTAP10-7 KRTAP5-2 KRTAP9-1 LAD1 LEO1 LILRB3 LIME1 LMO7 LOC100652824 LOXL4 LPIN2 LRP6 LRRC55 LRRC57 LRRC8D LSM2 LTAP1 LTC4S LYPLAL1 LYVE1 MACC1
MALSU1 MAN2A1 MAN2B2 MANSC1 MAP3K15 MAP7D2 MARCHF3 MBD3 MEPE MGAM MIA2 MICU1 MID1 MID2 MIPEP MIR1-2 MIR192 MIR29C MIR34C MIR449C MIR653 MORF4L2 MORN2 MROH7 MRPS31
MSN MSX1 MTBP MTERF4 MTMR2 MTRF1L MUC5B MYH4 MYL10 MYORG MYT1 NAF1 NANOG NANS NAP1L5 NCF1 NEPNP NEU1 NINL NKAIN1 NMUR2 NOB1 NPL NPY2R NQO2
NSL1 NUB1 NUP155 NUP35 NXNL2 NXPE3 OGN OR10H3 OR10J1 OR1I1 OR2AP1 OR2L2 OR2T4 OR4A16 OR4C16 OR5K2 OR6C74 OR7G3 OR8A1 ORM2 OXR1 P2RY10 P2RY2 P4HTM PAN3
PCDHB15 PDE1C PDE6G PDK3 PDLIM5 PDPN PEG3-AS1 PGAP3 PHACTR2 PHC2 PHF24 PI15 PIGN PITPNB PLCG1 PLIN2 PLPP7 PODXL POFUT3 POLDIP3 POLI POP1 POU2F1 POU4F2 PPARA
PPIE PPM1A PPP1R26 PPP2CB PPY PRDM12 PRH1 PRKN PRSS35 PSME3 PTN PTPMT1 PTPRVP PTRH1 QSOX1 RAB20 RAB3A RAB4B RAB6B RAD1 RAMP2 RAPGEF4 RBM47 RFC4 RHBG
RPL32 RPP25L RTEL1 RTN3 S1PR3 SAMD7 SCLY SCN3A SEC61G SEPTIN9 SERPINA3 SERPINB8 SERPINF2 SETD1A SH3TC1 SH3TC2 SHISA5 SHMT1 SLC18B1 SLC24A5 SLC25A38 SLC26A4 SLC35D4 SLC45A1 SLC5A2
SLC5A8 SLC7A6 SLX9 SMIM20 SMIM3 SMN1 SNRNP40 SNX24 SNX30 SNX7 SOCS5 SORBS1 SOX2-OT SP8 SPART SPATA25 SPG11 SPINK1 SPTLC1 SQOR SREK1IP1 SRPX2 SRSF12 SRSF5 SSPN
STING1 STON2 STRAP SUMF1 SUPT4H1 SV2C TACR2 TADA3 TAF15 TASL TBCK TDRD1 TEX11 TEX12 TFF1 TFF3 TFPI TFPI2 TGFA TLL2 TLR2 TMEFF1 TMEM129 TMEM217 TMEM270
TMEM40 TMEM47 TMEM71 TMEM9 TMPRSS11D TMTC3 TNFSF14 TRAPPC3L TRIB2 TRIM6 TRMT112 TRMT9B TRMU TROAP TTC23 TYW3 UBTD2 UGT2B28 UHMK1 UMODL1 UROC1 USP32 USP39 USP6NL UXS1
VAMP7 VILL VRTN VWDE WDR86 WIPF1 XRN2 ZBED6 ZC3H6 ZC3HAV1 ZDHHC9 ZFP3 ZFP41 ZNF286A ZNF446 ZNF449 ZNF616 ZNF667 ZNHIT3
